nucleotide-binding oligomerization domain containing 2 signaling pathway
Canis lupus familiaris, Gene Ontology annotations

The series of molecular signals initiated by the binding of a ligand (such as a bacterial peptidoglycan) to a cytoplasmic nucleotide-binding oligomerization domain containing 2 (NOD2) protein receptor, and ending with regulation of a downstream cellular process.

Identifier: GO:0070431
Synonyms: NOD2 signaling pathway; nucleotide-binding oligomerization domain containing 2 signalling pathway
Parent terms: is a nucleotide-binding domain, leucine rich repeat containing receptor signaling pathway
Aspect: biological process
Evidence codes: IEA electronic annotation

Genes annotated directly (3):
- RIPK2 (receptor interacting serine/threonine kinase 2): involved in, IEA
- LACC1 (laccase domain multifunctional purine nucleosidase 1): involved in, IEA
- INAVA (innate immunity activator): involved in, IEA
